microRNA set: cellular ketone body metabolic process (GO:0046950)
Species: Mus musculus
Database: miEAA, GO Annotations indirect mature

microRNAs (2):
mmu-miR-188-3p, mmu-miR-362-5p
